Set: Antihemophilic Factor
Species: Homo sapiens
Database: Harmonizome dataset DrugBank Drug Targets
Link: http://www.drugbank.ca/drugs/DB00025
Set type: drug
Association: protein-drug associations by manual literature curation
Measurement: association by literature curation

Genes (13):
- ASGR2 (asialoglycoprotein receptor 2)
- CALR (calreticulin)
- CANX (calnexin)
- F10 (coagulation factor X)
- F2 (coagulation factor II, thrombin)
- F9 (coagulation factor IX)
- HSPA5 (heat shock protein family A (Hsp70) member 5)
- LMAN1 (lectin, mannose binding 1)
- LRP1 (LDL receptor related protein 1)
- MCFD2 (multiple coagulation factor deficiency 2, ER cargo receptor complex subunit)
- PHYH (phytanoyl-CoA 2-hydroxylase)
- PROC (protein C, inactivator of coagulation factors Va and VIIIa)
- VWF (von Willebrand factor)
